# cell-substrate adherens junction

Organism: Homo sapiens
Source: Harmonizome dataset COMPARTMENTS Text-mining Protein Localization Evidence Scores
Set type: cellular component
Association: protein-cellular component associations from automated text-mining of biomedical literature
Measurement: association by text-mining

An adherens junction which connects a cell to the extracellular matrix. (Gene Ontology, GO_0005924)

Genes (652):
PXN, VCL, SRC, FN1, PTK2, AKT1, PTK2B, ILK, ZYX, BCAR1, RAC1, RAC3, CRK, SEBOX, TNS1, ITGB1, CDC42, PTPN11, VASP, SDC4, PTPN12, FERMT1, CSK, GRB2, ITGB6,
MMP2, ITGB7, FYN, ITGB8, TLN1, FERMT2, GIT1, ITGB4, ITGB3, GRB7, MMP9, CDH1, PARVA, DLC1, PTPRD, CTTN, EGFR, ARHGAP35, NEDD9, PTEN, ITGB2, DNM2, TRIP6, JUN, TNS2,
GRP, TNC, ITGA5, PTPN3, TNS4, PARVB, ARHGEF7, BCAR3, MAPK3, PAK1, MSN, PLAU, RB1CC1, EZR, GIT2, LPP, CD44, ITGAV, SPP1, LHX3, THBS1, DOCK1, TGFB1, CAV1, PKN1,
RDX, CRKL, EPHA2, MET, LPXN, ROCK1, LASP1, VEGFA, KDR, ARHGAP1, MYLK, STARD13, CCND1, STAT3, SAR1A, FERMT3, IGF1, ZHX2, LIMS2, LIMS3, RHOB, RAPGEF1, RAP2B, CBL, CASP3,
ARF3, ARHGAP18, CIB1, RAB1B, LYN, FGF2, ERBB2, CXCL12, PTPN1, MTOR, PALLD, CDH2, DMD, MAPK8, LAMB2, ASAP1, TP53, IGF1R, RASA1, CDH5, FLNA, ZFYVE21, HGF, ACTN4, MAPK14,
NCK2, GRPR, PSMC6, MAPK1, PFN1, EFNA1, TNS3, PARVG, ROCK1P1, RACK1, MAPK11, ITGA3, SYK, FLT4, MBTPS1, PTS, PLEK, SORBS1, JAK2, RAC2, ITGA6, VCAM1, ITGA7, IRS1, ICAM1,
ITGA2, IBSP, CDKN2A, KLF8, HRAS, ITGA2B, TGM2, ZNF384, ITGA4, PFN2, TLN2, APBB1IP, VAV2, FOS, CCN2, ARHGEF28, PFN4, FLT1, ITGB1BP1, SDC1, GSN, LIMS1, PLG, CD151, RSU1,
INPPL1, BGLAP, ARHGEF6, ARHGDIA, ROCK2, MMP14, TNF, TM4SF5, GRB14, RPS6KB1, CALR, CDKN1A, SMAD2, FLNC, SLC25A16, EDN1, INS, UTRN, SORBS2, CD9, CDK20, MGAT5, NPHP1, CAST, EFS,
FSCN1, TPM1, SHB, CALD1, ESR1, CTNND1, NEBL, TYRO3, NRP1, WASL, LIMK1, TJP1, VAV1, ARHGAP31, SDC2, GSTA1, PKD1, PGM5, F2R, TES, PPFIA1, CCN1, RUNX2, ALPG, ALPL,
GSTA3, ALPP, MYOC, GSTA2, GSTA4, FOCAD, DAG1, KNG1, PLCG1, FHL2, INSR, EPHB4, RHOJ, ALB, MMP13, TIMP2, SYNM, YES1, MARCKS, FGF1, EGFL6, LIM2, COL22A1, CAPN2, MMP1,
LCK, RRAS, B3GNT6, ABCF2, MARK2, AJUBA, ZER1, BMX, RTCB, SMAD3, SRF, ERBB3, XIRP2, GRB10, ABL1, EPHB2, EPHA1, HECTD1, MMP7, PI3, ACTA1, NET1, CXCR4, SPARC, PTPRH,
ACTB, MAP4K5, SDCBP, EPB41, RND3, CCKBR, FHL1, GP6, ITGB5, MYLK3, TTC9, PARP1, NEB, NTN1, CFL1, NPS, TIMP1, MIR197, COL18A1, ASAP2, ARAP2, PRKD3, ACTN1, CCN3, RET,
ANKRD28, TGFB1I1, GSK3B, DIXDC1, LOX, MMP3, EGFL7, STK4, LIMD1, NEO1, ACTG1, PRP4K, MYOCD, HSP90AA1, CD82, NRAS, MYL2, TMSB4X, SIRPA, TLK1, GAST, CCR1, PLCG2, S100A4, ATG13,
FBN1, ITGA1, ITGA8, ESAM, RECK, NOS3, WNT5A, RAP1A, SLC12A4, ISL1, TESK1, PDCD10, PTGS2, NF2, LRPAP1, EVL, XIRP1, PHACTR4, LAMA5, PACSIN2, RABL3, FGR, NELL1, RTKN, BMP2,
RAVER1, PEPD, STK25, DAP, RHOA, EPS8, ULK1, CASP8, PDGFB, COL1A1, MACF1, CTNNB1, MAPK7, THY1, MAP2K1, RAPH1, HCK, ANK1, FMN1, SRCIN1, SEMA3A, ANGPT2, ANXA5, ITGB1BP2, RHOBTB2,
DDR1, NRP2, ARHGEF2, COL13A1, KCNG2, CD47, LGI3, ADAM12, MIR95, KRAS, ARF6, NOX1, FLNB, GJA1, TYK2, WAS, SCARA5, XIAP, ARHGAP10, TNK2, NGF, IL1B, AXL, SOS1, SERPINE1,
CCR5, MCF2, TIAM1, TRPM7, CDK2, LAMA2, FGFR2, BSG, DCN, MERTK, OCLN, SEMA3E, PODXL, BST1, LGALS3, IL32, LOXL2, CSPG4, CXCL8, PIK3CG, AR, CDCP1, LMO7, EPHA3, MYOM1,
ENPP2, MAPK9, IQGAP1, PTGER2, PPP1R12A, MARK3, EFNB2, PPP2CA, DAB2, LPAR2, IRS2, MYL12A, STARD8, MIR15B, RPSA, FBLIM1, MYCN, PGR, LAMA3, TMIGD2, PPP1CA, CPNE3, MDM2, PAK2, ANKRD13A,
RHOU, CDK5, HNRNPU, HRG, DYRK1A, ARHGAP30, CALM3, CALM2, CDK4, CALM1, TENM4, SLK, ITGAM, EPHA5, GRAP2, ARAP3, PF4, ARHGEF12, PDLIM2, BAX, EDNRB, EPHA4, COL6A3, VWF, KLHL11,
CRIP2, RALA, RHOD, MAP2K7, SEMA3B, CCNB1, LAYN, SFTPA2, GPR52, AMER2, FSCN3, BCL2L1, HBEGF, CTHRC1, BHLHE22, TNXA, TNXB, PDGFRB, PKD1P6, MIR223, PTPA, PLK4, COL3A1, EFNB3, ARF5,
NFKBIA, BIRC5, POSTN, ARHGAP11A, PPP6C, NCKIPSD, PPP3CC, FSCN2, NOX4, JUP, PPP5C, NHSL1, NHSL2, NUDT16L1, DCC, PPP2CB, EPHA7, CD34, PTPN14, PLAT, CHCHD2, VCAN, EIF4EBP1, PLXNC1, TIAM2,
CASP6, EIF4E, SELE, TESK2, ETV4, ANXA2, THSD7A, DMTF1, TTN, LCP2, RIPK1, FBLN2, DUX4L4, DUX4L9, FBLN7, CCN4, SLC16A11, PPP3CB, PLEKHH2, CAPNS1, PPEF1, ASB2, PNMA6A, RALGAPA1, CDKN1B,
HAS2, TRIM15, FGFR3, DSP, ETS1, ZDHHC1, CCL4, EPHB1, AMER3, ATG101, PPP3CA, RB1, CSRP2, ARFGEF2, ARF1, INPP5D, PIK3R3, RAP1B, PPP1CB, IL6, SVIL, B4GALNT3, LDB2, PNPLA5, PIK3CA,
AKT2, F11R, PAG1, KCNH1, PVR, SPDEF, ALOX5AP, CAV2, PPFIA2, FRK, SFRP4, PPP1CC, GFAP, MYOD1, FGF7, ERBB4, JAK1, COL5A2, SH2D3C, PNCK, TSC2, ADAM15, PLXND1, CXCR1, LPAR6,
MKX, ACHE, CIB2, GAS2, VAMP5, LDB3, DMPK, MYH7B, LAX1, MYOT, NES, ATP5MC3, SGCD, MYOZ1, DUX4L8, AKR1C4, SNX5, TNMD, COL6A2, SNTA1, COMP, COL14A1, GJB6, SGCB, PRG4,
DES, THBS4, MATN3, SCX, SSPN, SV2B, WNT2, LHB, SPRY1, SLC25A4, CLTC, IPO7, TGFBI, CAV3, COL6A1, DST, FGF8, MYH1, CHAT, PGM1, SURF1, BCHE, ADRA1D, MYOM2, SPTLC1,
PTPRU, PABPN1
